Organism: Macaca mulatta
Source: Gene Ontology annotations
Aspect: biological process
Evidence codes: IBA biological aspect of ancestor; IEA electronic annotation

Genes annotated directly (2):
- RHBDF2 (rhomboid 5 homolog 2): involved in, IBA
- RHBDF1 (rhomboid 5 homolog 1): involved in, IBA; IEA

Genes annotated directly: involved in, IEA (5):
DNAJC1 INS KRT20 P3H1 SIRT6

Further genes annotated to more specific terms (133):
A0A5F7ZAL9 AACS ABCA12 ABCC8 ABCG1 ADAM9 ADCY5 ADCY8 ADRA2A ADTRP ALDOA ALOX5 ANG ANKRD1 APBB3 APOE ARF6 ATP13A2 BLK BRSK2 C1QTNF3 C2CD2L CACNA2D1 CAPN10 CCL5
CCN3 CD200 CD2AP CD33 CDK16 CHGA CLOCK DNM1L DPH3 drb1 DRD2 DRD3 DRD4 EXPH5 F2R F2RL1 FAM3D FFAR1 FGB FGG FRMD4A G6PC2 GCG GCK GHRL
GIP GLUD1 GNAO1 GNAZ GOLPH3 GOLPH3L GPER1 HADH HMGCR HNF4A IER3IP1 IFNG IGF1 IL1A IL1B IL6 IRS1 IRS2 ISL1 KCNB1 KLF7 LOC114676216 LOC694289 LRRC8A MCU
MLXIPL MYH10 MYO18A NEUROD1 NLGN2 NNAT NOS2 NR1D1 NR1H3 NR1H4 OPRM1 OR51E2 PDE1C PDX1 PICK1 PLA2G6 POFUT4 PPIA PPP3CB PTPN23 RAB11FIP1 RAB11FIP3 RAB11FIP5 RAC1 RAPGEF4
RBP4 REST RFX3 RFX6 RPH3AL RSAD2 SERGEF SIRT4 SLC16A1 SLC2A2 SLC8B1 SLC9B2 SOX4 SRI SRRM3 SSTR5 STXBP4 SYT7 TCF7L2 TFAP2B TGFB1 TGFB2 TGFB3 TLR2 TLR4
TM7SF3 TMED10 TMEM181 TNF TREM2 TRPM5 TSPAN6 WLS

GO term: regulation of protein secretion
Any process that modulates the frequency, rate or extent of the controlled release of a protein from a cell.
Identifier: GO:0050708
Parent terms: is a regulation of protein transport; is a regulation of secretion by cell
Regulates: regulates protein secretion
Child terms with annotated genes: negative regulation of protein secretion (33); positive regulation of protein secretion (77); regulation of insulin secretion (78); regulation of Wnt protein secretion (4); regulation of adiponectin secretion (4); regulation of secretion of lysosomal enzymes (1); regulation of renin secretion into blood stream (4); regulation of matrix metallopeptidase secretion (3)
